FU-OV-1
Homo sapiens, Harmonizome dataset Sanger Dependency Map Cancer Cell Line Proteomics

cell line derived from Ovarian Carcinoma Tumour (Cell Model Passports, SIDM01040)

Link: https://cellmodelpassports.sanger.ac.uk/passports/SIDM01040
Set type: cell line
Association: gene-cell line associations by differential expression of genes across cell lines
Measurement: protein expression by mass spectrometry

Higher abundance (100):
ZNF346, ADAR, CEBPZ, INTS7, AATF, EI24, NOP56, RAB24, DKC1, KPNA7, NOP58, UTP15, NGDN, PTPRG, RBM14, NOP2, KPNA2, KRT1, NUP107, NDUFAF4, DDX50, OR7E7P, DDX10, TOP2A, HNRNPUL1,
GNL3, DPYD, RTN4IP1, RRP1B, TOMM40, ZFR, TRMT2B, GLYR1, NOL6, C9orf78, GLS, GAR1, STAT5B, LETM1, FARP1, LOC105374608, KRT77, TSR1, ADAMTS12, HNRNPA1, IGF1R, PNN, TMPO, TFRC, DHX9,
RALY, NIP7, UQCC2, DDX18, DICER1, THOC6, CPSF1, WDR43, FBL, PRPF8, HNRNPL, PHIP, EFTUD2, RSL1D1, DDX24, DDX41, RBMX, VAMP5, SEC62, HEATR1, SOD3, ZNF384, UTRN, GXYLT1, PVR,
TPX2, NOC2L, FGG, RRP8, BRD2, RBM15B, NOL10, HNRNPU, AHCTF1, DDX52, BCAM, ROMO1, RALYL, BIN1, L1CAM, IMP4, KIF20A, TMPPE, CPSF3, NOC3L, TNFAIP2, NAT10, ZNF280C, MATR3, PDCD11

Lower abundance (98):
- ABI1 (abl interactor 1)
- ACTR1B (actin related protein 1B)
- ALKBH5 (alkB homolog 5, RNA demethylase)
- ANKRD13A (ankyrin repeat domain 13A)
- ANP32B (acidic nuclear phosphoprotein 32 family member B)
- ARPC2 (actin related protein 2/3 complex subunit 2)
- ATXN2L (ataxin 2 like)
- BABAM1 (BRISC and BRCA1 A complex member 1)
- BRAT1 (BRCA1 associated ATM activator 1)
- C11orf16 (chromosome 11 open reading frame 16)
- C12orf57 (chromosome 12 open reading frame 57)
- CDC42EP4 (CDC42 effector protein 4)
- CHMP3 (charged multivesicular body protein 3)
- CLINT1 (clathrin interactor 1)
- CMPK1 (cytidine/uridine monophosphate kinase 1)
- COX6A1 (cytochrome c oxidase subunit 6A1)
- CRMP1 (collapsin response mediator protein 1)
- CROCC (ciliary rootlet coiled-coil, rootletin)
- CSTB (cystatin B)
- CYFIP2 (cytoplasmic FMR1 interacting protein 2)
- DDX39A (DExD-box helicase 39A)
- DNAAF5 (dynein axonemal assembly factor 5)
- DNMT1 (DNA methyltransferase 1)
- EFHD2 (EF-hand domain family member D2)
- EIF4H (eukaryotic translation initiation factor 4H)
- ENTPD1 (ectonucleoside triphosphate diphosphohydrolase 1)
- EPCAM (epithelial cell adhesion molecule)
- EPS15L1 (epidermal growth factor receptor pathway substrate 15 like 1)
- ERN2 (endoplasmic reticulum to nucleus signaling 2)
- ERO1B (endoplasmic reticulum oxidoreductase 1 beta)
- EWSR1 (EWS RNA binding protein 1)
- FAH (fumarylacetoacetate hydrolase)
- FBXL18 (F-box and leucine rich repeat protein 18)
- FZD6 (frizzled class receptor 6)
- GAK (cyclin G associated kinase)
- GNPNAT1 (glucosamine-phosphate N-acetyltransferase 1)
- GTF2F1 (general transcription factor IIF subunit 1)
- GTF2F2 (general transcription factor IIF subunit 2)
- HSP90AB3P (heat shock protein 90 alpha family class B member 3, pseudogene)
- IDH1 (isocitrate dehydrogenase (NADP(+)) 1)
- KLC2 (kinesin light chain 2)
- LAPTM5 (lysosomal protein transmembrane 5)
- LOC101926989
- LRBA (LPS responsive beige-like anchor protein)
- MAP7D3 (MAP7 domain containing 3)
- MCM4 (minichromosome maintenance complex component 4)
- MCM6 (minichromosome maintenance complex component 6)
- MCRIP2 (MAPK regulated corepressor interacting protein 2)
- METAP2 (methionyl aminopeptidase 2)
- MGA (MAX dimerization protein MGA)
- MNAT1 (MNAT1 component of CDK activating kinase)
- MVD (mevalonate diphosphate decarboxylase)
- MYCBP (MYC binding protein)
- MYCBP2 (MYC binding protein 2)
- NAGK (N-acetylglucosamine kinase)
- NCAPD3 (non-SMC condensin II complex subunit D3)
- NCK1 (NCK adaptor protein 1)
- NDUFA1 (NADH:ubiquinone oxidoreductase subunit A1)
- NUFIP2 (nuclear FMR1 interacting protein 2)
- PALM2AKAP2 (PALM2 and AKAP2 fusion)
- PAPSS1 (3'-phosphoadenosine 5'-phosphosulfate synthase 1)
- PDXP (pyridoxal phosphatase)
- PFDN6 (prefoldin subunit 6)
- PITHD1 (PITH domain containing 1)
- PLP2 (proteolipid protein 2)
- PPM1L (protein phosphatase, Mg2+/Mn2+ dependent 1L)
- PRRC2C (proline rich coiled-coil 2C)
- PRTFDC1 (phosphoribosyl transferase domain containing 1)
- PSME4 (proteasome activator subunit 4)
- RABEP2 (rabaptin, RAB GTPase binding effector protein 2)
- RALGAPB (Ral GTPase activating protein non-catalytic subunit beta)
- RNA5SP229 (RNA, 5S ribosomal pseudogene 229)
- RNPEP (arginyl aminopeptidase)
- SACK1H (scaffolding CK1 anchoring protein H)
- SARNP (SAP domain containing ribonucleoprotein)
- SERPINB6 (serpin family B member 6)
- SET (SET nuclear proto-oncogene)
- SH3PXD2B (SH3 and PX domains 2B)
- SHCBP1 (SHC binding and spindle associated 1)
- SNF8 (SNF8 subunit of ESCRT-II)
- SNRPC (small nuclear ribonucleoprotein polypeptide C)
- SSBP3 (single stranded DNA binding protein 3)
- STAU2 (staufen double-stranded RNA binding protein 2)
- STK24 (serine/threonine kinase 24)
- TAGLN2 (transgelin 2)
- TALDO1 (transaldolase 1)
- TBC1D5 (TBC1 domain family member 5)
- TCEA1 (transcription elongation factor A1)
- TEX2 (testis expressed 2)
- TP53RK (TP53 regulating kinase)
- TPM4 (tropomyosin 4)
- TPRKB (TP53RK binding protein)
- TRAPPC6A (trafficking protein particle complex subunit 6A)
- USP8 (ubiquitin specific peptidase 8)
- VAMP3 (vesicle associated membrane protein 3)
- WIPF2 (WAS/WASL interacting protein family member 2)
- ZC3H4 (zinc finger CCCH-type containing 4)
- ZC3HAV1 (zinc finger CCCH-type containing, antiviral 1)
